Organism: Mus musculus
Source: Enrichr
Each entry lists genes associated with a phenotype.

## MP:0003342 accessory spleen
Genes: Dnah11, Cfc1, Mks1

## MP:0003351 decreased circulating levels of thyroid hormone
Genes: Trhr, Foxe1, Tshr

## MP:0003353 decreased circulating renin level
Genes: Tgfb1, Npr1, Slc12a1, Cyp11b1, Agtr1a, Slc4a5

## MP:0003357 impaired granulosa cell differentiation
Genes: Ntrk2, Cebpb, Csf1, CCDC169-SOHLH2, Esr1

## MP:0003358 abnormal hypaxial muscle morphology
Genes: Lmna, Ret, Wfikkn2, Pax9, Six1, Ttn, Rnd3, Lbx1

## MP:0003378 early sexual maturation
Genes: Slc14a1, Lhcgr, Chst8, Nr0b2, Cyp7b1

## MP:0003381 vitreal fibroplasia
Genes: Rpgrip1, Lama1, Large1

## MP:0003387 aorta coarctation
Genes: Chd7, Baz1b, Matr3

## MP:0003394 increased cardiac output
Genes: Gipc1, Ednrb, Eln, Mlycd, Kras, Klf3, Raf1

## MP:0003397 increased muscle weight
Genes: CCL13, Sgca, Tll2, Grb10

## MP:0003404 absent enamel
Genes: Enam, Pax9, Fam20c, Ambn, Sp6, Fam20a

## MP:0003405 abnormal platelet shape
Genes: Myb, Tubb1, Pik3c2a

## MP:0003407 abnormal central nervous system regeneration
Genes: Ptprf, Rtn4, Ptprs, Avil, Rtca, Nos2, Tnfrsf1a, Tnfrsf1b

## MP:0003410 abnormal artery development
Genes: Atf2, Plekhg5, Abra, Tbx1, Eln, HLA-DQB1, Flnb, Ccm2

## MP:0003413 hair follicle degeneration
Genes: Cers4, Slc30a4, Krt17, Hr, Dsg4, Dsc1, Aars1

## MP:0003414 epidermal cyst
Genes: Vdr, Apc, Zdhhc21, Hr

## MP:0003415 priapism
Genes: Usp14, Sptbn4, Serpinc1, Hmga2, Otc, Atp7a, Ggt1, Bmal1

## MP:0003416 premature bone ossification
Genes: Pthlh, Igf2r, Cnn1, Xylt1, Cav1, Prdm16, Thbs3, Fgfr3

## MP:0003417 premature endochondral bone ossification
Genes: Pthlh, Nsdhl, Thrb, Twist1

## MP:0003421 abnormal thyroid gland development
Genes: Tpo, Hhex, Pax8, Foxe1, Nkx2-1, Hoxa5

## MP:0003422 abnormal thrombolysis
Genes: Fgg, P2ry1, Ptgs2

## MP:0003424 premature neuronal precursor differentiation
Genes: Ptbp2, Srrm4, Id2, Igf2bp1, Id4, Wdfy3, Mib1

## MP:0003426 pulmonary interstitial fibrosis
Genes: Egr1, Cxcr3, Cav1, Plau, Plat, Ptgs2, Cftr

## MP:0003432 increased activity of parathyroid
Genes: Vdr, Pkd1, Xdh, Il6st

## MP:0003434 decreased susceptibility to induced choroidal neovascularization
Genes: Itgb2, Il10, Adam15, Nos1, Plat, Nos2, Plg, Icam1

## MP:0003441 increased glycerol level
Genes: Gk, Pde3b, Ptpn11, Klf15, Cpt1c

## MP:0003444 abnormal neurotransmitter uptake
Genes: Eef1a2, Slc17a7, Park7, Slc17a8, Slc6a3, Slc18a2

## MP:0003445 sirenomelia
Genes: Cyp26a1, Lrp6, Map4k4, Dact1

## MP:0003450 enlarged pancreas
Genes: Pkd1, Gcgr, Trim37, Serpinf1, Sirt1

## MP:0003454 erythroderma
Genes: Trpv3, Ikbkg, Rag2

## MP:0003460 decreased fear-related response
Genes: Fxr2, Arc, Naglu, Trpc5, Map2, Ptch1, Gtf2ird1, Tlr3

## MP:0003462 abnormal response to novel odor
Genes: Cntnap2, Celf6, Drd2, Slc6a3, Slc18a2, Atp6v1b1

## MP:0003488 decreased channel response intensity
Genes: Cacna2d1, Kcna5, Hcn2

## MP:0003494 parathyroid hypoplasia
Genes: Phc1, Gcm2, Hoxa1

## MP:0003496 increased thyroid adenoma incidence
Genes: Ret, Ccdc80, Pten, Men1

## MP:0003498 thyroid gland hyperplasia
Genes: Duox2, Ret, Men1

## MP:0003499 thyroid hypoplasia
Genes: Eya1, Thra, Ece1, Fbln1

## MP:0003507 abnormal ovary physiology
Genes: Il33, Ghr, Nos3, Mcm9, Nr1h3, Fshr, Cyp7b1, Gnrh1

## MP:0003529 enlarged clitoris
Genes: Fshr, Inhba, Gata5

## MP:0003537 hydrometrocolpos
Genes: Bmf, Epha1, Dact1


Collection: MGI Mammalian Phenotype 2017
